# hereditary spastic paraplegia 8

Organism: Xenopus tropicalis
Source: Alliance of Genome Resources disease annotations
Evidence codes: IEA electronic annotation

A hereditary spastic paraplegia that has material basis in mutation in the KIAA0196 gene on chromosome 8q24.

Associated genes (1):
- washc5 (WASH complex subunit 5): implicated via orthology, IEA based on WASHC5 (Hsa), Washc5 (Mmu)

Identifier: DOID:0110823
Synonyms: autosomal dominant spastic paraplegia 8; autosomal dominant spastic paraplegia type 8; spastic paraplegia 8; spastic paraplegia type 8; SPG 8; SPG8
Parent terms: is a autosomal dominant disease; is a hereditary spastic paraplegia
